# receptor localization to non-motile cilium

Organism: Macaca mulatta
Source: Gene Ontology annotations
Aspect: biological process
Evidence codes: IBA biological aspect of ancestor

A process in which a receptor is transported to, or maintained in, a location within a non-motile cilium.

Genes annotated directly (3):
- ARL13A (ADP ribosylation factor like GTPase 13A): involved in, IBA
- BBIP1 (BBSome interacting protein 1): involved in, IBA
- ARL13B (ADP ribosylation factor like GTPase 13B): involved in, IBA

Identifier: GO:0097500
Parent terms: is a protein localization to non-motile cilium; is a protein localization to ciliary membrane
